# inositol-1,4,5,6-tetrakisphosphate 3-kinase activity

Organism: Rattus norvegicus
Source: Gene Ontology annotations
Aspect: molecular function
Evidence codes: IDA direct assay; IEA electronic annotation; ISO sequence orthology

Catalysis of the reaction: 1D-myo-inositol 1,4,5,6-tetrakisphosphate + ATP = 1D-myo-inositol 1,3,4,5,6-pentakisphosphate + ADP + H+.

Genes annotated directly (1):
- Ipmk (inositol polyphosphate multikinase): enables, IDA PMID:15528195; IEA; ISO

Identifier: GO:0000824
Synonyms: inositol 1,4,5,6-tetrakisphosphate 3-kinase activity
Parent terms: is a inositol tetrakisphosphate kinase activity
